Disease: palmoplantar keratoderma and woolly hair
Species: Rattus norvegicus
Database: Rat Genome Database disease ontology annotations
Description: A nonepidermolytic palmoplantar keratoderma characterized by striate palmoplantar keratoderma, sparse and woolly hair, leukonychia, and the absence of cardiomyopathy symptoms or findings on echocardiography and electrocardiogram that has material basis in homozygous mutation in the KANK2 gene on chromosome 19p13.2.
Identifier: DOID:0070554
Synonyms: keratoderma with woolly hair type IV; PPKWH; SFWHS; Skin Fragility-Woolly Hair Syndrome; woolly hair-palmoplantar keratoderma syndrome type 4
Parent terms: is a nonepidermolytic palmoplantar keratoderma; is a autosomal recessive disease; is a familial woolly hair syndrome
Child terms with annotated genes: Carvajal syndrome (2)
Evidence codes: ISO sequence orthology

Genes annotated directly (3):
- Tuft1 (tuftelin 1): ISO from ClinVar
- Dsp (desmoplakin): ISO from ClinVar PMID:10395892; ISO from ClinVar PMID:12101406
- Kank2 (KN motif and ankyrin repeat domains 2): ISO from OMIM; ISO from ClinVar PMID:25741868

Further genes annotated to more specific terms (1):
- Snrnp48 (small nuclear ribonucleoprotein U11/U12 subunit 48)
